GO term: barbed-end actin filament uncapping
Species: Canis lupus familiaris
Database: Gene Ontology annotations
Description: The removal of capping protein from the barbed (or plus) end of actin filaments to free the ends for addition, exchange or removal of further actin subunits.
Identifier: GO:0051638
Synonyms: barbed end actin filament uncapping; barbed end F-actin uncapping; barbed-end F-actin uncapping; plus end actin filament uncapping; plus end F-actin uncapping; plus-end actin filament uncapping
Parent terms: is a actin filament uncapping
Aspect: biological process
Evidence codes: IEA electronic annotation

Genes annotated directly (1):
- CARMIL1 (capping protein regulator and myosin 1 linker 1): involved in, IEA
